# TG(18:3(9Z,12Z,15Z)/20:0/20:5(5Z,8Z,11Z,14Z,17Z))

Organism: Homo sapiens
Source: Harmonizome dataset HMDB Metabolites of Enzymes
Set type: metabolite
Association: protein-metabolite associations by manual literature curation
Measurement: association by literature curation

Genes (34):
APOA1, APOA4, APOA5, APOB, APOC3, APOE, CD36, CEL, CES1, CETP, CPT1A, CPT1B, CPT2, DGAT1, DGAT2, LIPA, LIPC, LIPE, LIPF, LIPG, LPL, MGLL, MOGAT1, MOGAT2, MOGAT3,
MTTP, P4HB, PLB1, PNLIP, PNLIPRP1, PNLIPRP2, PNPLA3, PNPLA4, SLC27A1

Link: http://www.hmdb.ca/metabolites/HMDB55179
